Gene list: GOBP_LUNG_SECRETORY_CELL_DIFFERENTIATION
Species: Mus musculus
Database: MSigDB 2026.2.Mm, GO biological process
Description: lung secretory cell differentiation
Exact source: GO:0061140

Members (7):
Spdef, Foxp1, Foxp4, Hoxa5, Agr2, Cmtm6, Ascl1
